Organism: Homo sapiens
Source: miEAA, NPInter mature

microRNAs (64):
- hsa-miR-221-3p
- hsa-miR-485-3p
- hsa-miR-668-3p
- hsa-miR-23a-3p
- hsa-miR-493-3p
- hsa-miR-582-3p
- hsa-miR-2116-3p
- hsa-miR-369-3p
- hsa-miR-1283
- hsa-miR-216b-5p
- hsa-miR-532-3p
- hsa-miR-455-3p
- hsa-miR-3065-3p
- hsa-miR-412-3p
- hsa-miR-557
- hsa-miR-130a-3p
- hsa-miR-3125
- hsa-miR-873-5p
- hsa-miR-374b-3p
- hsa-miR-23b-3p
- hsa-miR-3123
- hsa-miR-381-3p
- hsa-miR-627-5p
- hsa-miR-655-3p
- hsa-miR-597-5p
- hsa-miR-141-3p
- hsa-miR-300
- hsa-miR-487a-3p
- hsa-miR-4294
- hsa-miR-7-1-3p
- hsa-miR-181a-2-3p
- hsa-miR-186-3p
- hsa-miR-373-3p
- hsa-miR-629-3p
- hsa-miR-1303
- hsa-miR-3148
- hsa-miR-605-5p
- hsa-miR-2861
- hsa-miR-150-3p
- hsa-miR-3160-3p
- hsa-miR-4309
- hsa-miR-491-3p
- hsa-miR-524-3p
- hsa-miR-20a-3p
- hsa-miR-3198
- hsa-miR-432-3p
- hsa-miR-154-3p
- hsa-miR-3133
- hsa-miR-575
- hsa-miR-570-3p
- hsa-miR-7-2-3p
- hsa-miR-3074-3p
- hsa-miR-145-3p
- hsa-miR-548c-3p
- hsa-miR-3140-3p
- hsa-miR-330-3p
- hsa-miR-3163
- hsa-miR-539-5p
- hsa-miR-3116
- hsa-miR-935
- hsa-miR-520d-3p
- hsa-miR-924
- hsa-miR-622
- hsa-miR-1236-3p

microRNA set: SNRNP40
